Organism: Homo sapiens
Source: ChEA3 tissue library, pancreas
Content: genes co-expressed with the factor in samples of this tissue

Co-expressed genes (300):
TMEM71, AC013264.1, CYTIP, PIK3CG, CD48, APBB1IP, IKZF1, EVI2B, GIMAP7, KLRB1, RASSF2, FLI1, PLEK, GAPT, LCP2, BCL2, CX3CR1, ARHGAP25, STK17B, AL078584.1, FYB1, GIMAP4, TIPE2, CD52, TRGC2,
LCP1, PRKCQ, IPCEF1, NIN, TRAT1, TBX21, GIMAP6, STAP1, PIP4K2A, TAGAP, DOCK2, NKG7, EPB41, DOCK8, MEF2C, AIF1, PRKCB, SH2D1A, IRAG2, PTPN22, RIPOR2, GVINP1, MNDA, TFEC, GPR174,
BTLA, WIPF1, BANK1, LY86, CALHM6, BTK, ARHGDIB, C19orf38, SASH3, MORC3, HCLS1, GIMAP8, SP140, H4C13, IRF8, SNX20, PYHIN1, STK4, TRAF3IP3, RAB8B, ERG, RP11-206L10.8, GZMA, H2AC8, ARHGEF6,
CYRIA, MBNL3, H3C11, BIN2, CEACAM21, PTPRCAP, GZMB, ANO2, FGR, GIMAP5, JAML, CD247, H2BC7, NFATC3, TNFSF8, H1-3, STX11, CST7, CDYL, C1orf162, TASL, RCSD1, ERBIN, C1orf115, GIMAP2,
NCF2, TRAC, FAM13B, CD244, GPSM3, ZCCHC7, MAP3K1, GPR65, MEOX2, PPP1R16B, NCF1B, GZMH, CASP1, IL16, TBC1D31, SCLT1, PREX2, FLACC1, FAM78A, MIER1, RAB8A, FGFBP2, SAMSN1, SKAP1, EVI2A,
FCRL6, ZEB2, ANP32B, BCL11B, CELF2, P2RY10, PRF1, THEMIS, IRF4, UBASH3A, CCL14, MYL4, CD2, ADGRE1, BCL2L2-PABPN1, FAM107A, RASSF3, UTRN, MYCT1, SLA, H2AC21, IL18RAP, PIK3R5, BMP2K, NFE2,
LRRK2, TYROBP, WAS, H2AC17, LYN, ARHGAP15, TXK, H4C6, GNLY, UBE2Q2, KLRC4-KLRK1, AC009950.1, TRAK2, GIMAP1, XXBAC-BCX360G3.2, XXBAC-BPG554J19.2, MATK, DTHD1, BCL2A1, STK10, GAB3, PHOSPHO1, S100A9, FASLG, ZNF366,
H2AC16, LRCH1, GYPC, S100A8, ELF1, CD5L, TRGV7, DOK2, S100A12, NCR1, GMFG, BTNL10P, NCF1, FNBP1, RP11-849F2.7, OR2W3, ABCD2, H2AC14, TRIM58, NHSL2, CTB-133G6.1, TUT7, SEPTIN6, HCK, FCGR3A,
GNGT2, TRGC1, HBA2, NAP1L1, CLEC12A, PCMTD1, CYBB, ZNF75A, AGO4, CD46P1, LILRA4, FCGR3B, JAK2, SPIC, CCL4, CXCR1, ICAM3, GYPA, ABI3, SLAMF6, ZEB1, GIT2, CD300A, CD53, PSTPIP2,
LSP1, RASA2, SLAMF1, ITGA4, HBA1, CWC22, TNF, C11orf21, AQP9, NCKAP1L, NFATC2, SLFN14, ZNF831, NCF4, SSH2, TLR4, CD28, ARAP2, AC079325.6, RP11-75L1.2, CD3E, SIGLEC9, ARHGAP9, IL2RB, KLF1,
TCL1A, LILRA1, MPEG1, SMAP2, SH2D1B, MYO1G, MOB3A, VPREB3, MBNL1, EPSTI1, TNMD, RAB37, WDR44, FAM30C, BCL11A, PROK2, HNRNPA3P6, CLEC10A, FPR1, YY1AP1, LPL, PTPRC, BNIP2, FAM117B, FCHSD2,
RUBCNL, IRAK3, MKRN1, GBP5, H2AC20, DAPP1, FABP4, NCR3, DNASE1L3, BCL6B, GYPB, MSX2P1, H2BC14, TRGV8, RP11-632K20.7, TRBC1, UXS1, MBD2, PLEKHO1, SIGLEC17P, CD180, CXCR2, RAC2, ARHGAP30, IRF2

Transcription factor: L3MBTL3 (L3MBTL histone methyl-lysine binding protein 3)
